Organism: Homo sapiens
Source: Gene Ontology annotations
Aspect: biological process
Evidence codes: IDA direct assay; IEA electronic annotation; IMP mutant phenotype; ISS sequence or structural similarity; NAS non-traceable author statement

Genes annotated directly (32):
- ACD (ACD shelterin complex subunit and telomerase recruitment factor): involved in, NAS PMID:15383534
- ATRX (ATRX chromatin remodeler): involved in, ISS; IEA
- AURKB (aurora kinase B): acts upstream of or within, IMP PMID:21531765
- DHX36 (DEAH-box helicase 36): involved in, IMP PMID:22238380
- GNL3 (G protein nucleolar 3): involved in, IMP PMID:22641345
- KLF4 (KLF transcription factor 4): acts upstream of, IDA PMID:20629177
- MAP2K7 (mitogen-activated protein kinase kinase 7): acts upstream of or within, IMP PMID:21531765
- MAP3K4 (mitogen-activated protein kinase kinase kinase 4): acts upstream of or within, IMP PMID:21531765
- MAPK1 (mitogen-activated protein kinase 1): acts upstream of or within, IMP PMID:21531765 | involved in, IEA
- MAPK15 (mitogen-activated protein kinase 15): acts upstream of, IDA PMID:21531765
- MAPK3 (mitogen-activated protein kinase 3): acts upstream of or within, IMP PMID:21531765 | involved in, IEA
- MAPKAPK5 (MAPK activated protein kinase 5): acts upstream of, IMP PMID:21531765
- MRE11 (MRE11 double strand break repair nuclease): involved in, IMP PMID:16374507
- MYC (MYC proto-oncogene, bHLH transcription factor): involved in, ISS
- NBN (nibrin): involved in, IMP PMID:16374507
- NEK2 (NIMA related kinase 2): acts upstream of or within, IMP PMID:21531765
- NEK7 (NIMA related kinase 7): acts upstream of or within, IMP PMID:21531765
- NVL (nuclear VCP like): acts upstream of, IMP PMID:22226966
- PKIB (cAMP-dependent protein kinase inhibitor beta): acts upstream of, IMP PMID:21531765
- PML (PML nuclear body scaffold): involved in, IMP PMID:22641345; IMP PMID:26119943
- PNKP (polynucleotide kinase 3'-phosphatase): acts upstream of or within, IMP PMID:21531765
- POT1 (protection of telomeres 1): involved in, NAS PMID:15383534
- PPP1R10 (protein phosphatase 1 regulatory subunit 10): involved in, IMP (occurs in cardiac muscle cell) PMID:23426265
- PRKCQ (protein kinase C theta): acts upstream of or within, IMP PMID:21531765
- RAD50 (RAD50 double strand break repair protein): involved in, IMP PMID:16374507
- RTEL1 (regulator of telomere elongation helicase 1): involved in, ISS; IEA
- SIRT6 (sirtuin 6): involved in, IMP PMID:23201774; IMP PMID:25819580
- SLX4 (SLX4 structure-specific endonuclease subunit): involved in, IDA PMID:24012755; IEA
- TERF1 (telomeric repeat binding factor 1): involved in, NAS PMID:15383534
- TERF2 (telomeric repeat binding factor 2): involved in, NAS PMID:15383534; IDA PMID:24012755; IEA
- TERF2IP (TERF2 interacting protein): involved in, NAS PMID:15383534
- TINF2 (TERF1 interacting nuclear factor 2): involved in, NAS PMID:15383534

Complexes and other annotated entities (2):
- Shelterin complex: involved in, NAS PMID:15383534
- SLX4-TERF2 complex: involved in, IDA PMID:24012755

Further genes annotated to more specific terms (36):
- ACTL6A (actin like 6A)
- ACTR8 (actin related protein 8)
- ATM (ATM serine/threonine kinase)
- ATR (ATR checkpoint kinase)
- CCT2 (chaperonin containing TCP1 subunit 2)
- CCT3 (chaperonin containing TCP1 subunit 3)
- CCT4 (chaperonin containing TCP1 subunit 4)
- CCT5 (chaperonin containing TCP1 subunit 5)
- CCT6A (chaperonin containing TCP1 subunit 6A)
- CCT7 (chaperonin containing TCP1 subunit 7)
- CCT8 (chaperonin containing TCP1 subunit 8)
- CTNNB1 (catenin beta 1)
- DKC1 (dyskerin pseudouridine synthase 1)
- ERCC1 (ERCC excision repair 1, endonuclease non-catalytic subunit)
- FBXO4 (F-box protein 4)
- HNRNPA1 (heterogeneous nuclear ribonucleoprotein A1)
- HNRNPA2B1 (heterogeneous nuclear ribonucleoprotein A2/B1)
- HNRNPD (heterogeneous nuclear ribonucleoprotein D)
- HSP90AA1 (heat shock protein 90 alpha family class A member 1)
- INO80 (INO80 complex ATPase subunit)
- INO80C (INO80 complex subunit C)
- INO80D (INO80 complex subunit D)
- NABP2 (nucleic acid binding protein 2)
- NAF1 (nuclear assembly factor 1 ribonucleoprotein)
- NFRKB (nuclear factor related to kappaB binding protein)
- PARN (poly(A)-specific ribonuclease)
- PTGES3 (prostaglandin E synthase 3)
- RUVBL1 (RuvB like AAA ATPase 1)
- RUVBL2 (RuvB like AAA ATPase 2)
- SLX1A (structure-specific endonuclease subunit SLX1A)
- TCP1 (t-complex 1)
- TFPT (TCF3 fusion partner)
- TNKS (tankyrase)
- TNKS2 (tankyrase 2)
- WRAP53 (WD repeat containing antisense to TP53)
- YY1 (YY1 transcription factor)

GO term: positive regulation of telomere maintenance
Any process that activates or increases the frequency, rate or extent of a process that affects and monitors the activity of telomeric proteins and the length of telomeric DNA.
Identifier: GO:0032206
Synonyms: up regulation of telomere maintenance; up-regulation of telomere maintenance; upregulation of telomere maintenance
Parent terms: is a regulation of telomere maintenance; is a positive regulation of DNA metabolic process; is a positive regulation of chromosome organization
Regulates: positively regulates telomere maintenance
Child terms with annotated genes: positive regulation of telomere capping (5); positive regulation of telomere maintenance via telomere lengthening (26); positive regulation of t-circle formation (3); positive regulation of telomere maintenance in response to DNA damage (10); positive regulation of telomeric loop disassembly (2)
